# Endometrioid carcinoma ovary

Organism: Homo sapiens
Source: DisGeNET, all sources
Class: Neoplastic Process

Score 0.3 or more (5):
FER, MAP3K6, TNK2, PLK2, NUAK2

Score 0.1 to 0.3 (19):
- HNF1B (HNF1 homeobox B)
- BRCA2 (BRCA2 DNA repair associated)
- FGFR2 (fibroblast growth factor receptor 2)
- GBA1LP (glucosylceramidase beta 1 like, pseudogene)
- HLA-B (major histocompatibility complex, class I, B)
- KCNH1 (potassium voltage-gated channel subfamily H member 1)
- KRT8 (keratin 8)
- MTX1 (metaxin 1)
- RAD51B (RAD51 paralog B)
- ATXN2 (ataxin 2)
- SH2B3 (SH2B adaptor protein 3)
- FRY (FRY microtubule binding protein)
- RALY (RALY heterogeneous nuclear ribonucleoprotein)
- BABAM1 (BRISC and BRCA1 A complex member 1)
- USHBP1 (USH1 protein network component harmonin binding protein 1)
- TUBA1C (tubulin alpha 1c)
- NEK10 (NIMA related kinase 10)
- MAST4 (microtubule associated serine/threonine kinase family member 4)
- CDKN2B-AS1 (CDKN2B and CDKN2A antisense cis and trans regulatory RNA 1)

Score below 0.1, mostly text-mined (28):
CTNNB1, TP53, PTEN, ARID1A, DYNC1I2, ESR1, MSH6, IGFBP3, MLH1, MRC1, MSH2, BAX, CCND1, CDX2, EGFR, ERBB2, HOXA10, KRAS, MSH3, MSX2, PGR, PIK3CA, PMS2, POLE, PPP2R1A,
PTGS2, SPP1, SATB2

UMLS: C0346163
